Gene list: PMC10248509-Data Sheet 5.CSV--GSE66724 DE-Genes AND GSE41177 DE-Genes NOT Autophagy NOT GSE58294 DE-genes NR4A2
Species: Homo sapiens
Database: Enrichr library Rummagene transcription factors
Study: PMC10248509, GSE66724, GSE41177, GSE58294
Set type: gene sets mined from supplementary tables of open-access papers
Resource: https://rummagene.com/

Genes (438):
CCDC27, TRMT9B, BACE2, TIMP3, PSG8, PON3, GLB1L, ADRA2B, KIAA1549, PTPN21, P2RY2, CEACAM6, DOCK7, PARP14, CAND1, NID1, LOXL2, LPAR5, CDH4, LY6K, DLGAP2, ESRRA, CDKN2C, ERBIN, TRMT2B,
SIM1, HTR4, RIN2, RUNX2, GRWD1, CCDC85B, MMEL1, APPL2, GCAT, ZC2HC1C, WEE1, ODAD4, LGI4, IRS4, KIF6, TRERF1, PKNOX1, CEACAM7, OR1F1, SC5D, NUDT5, SAMD10, CEACAM21, FANCD2, GPR157,
PARD3, PXDN, ZNF711, STK32A, CNTNAP4, IRF2BP1, TINCR, TMEM231, HTR3B, GPRC5B, AOC3, GUCY2C, TWSG1, WDR27, SEPSECS, HCFC1R1, SHD, GPR45, DUSP4, HSPG2, CSNK1G2, CTXND1, AKR1C2, MGAT4D, AJAP1,
TADA1, AKR1C3, BEX4, SHISA9, TMEM161B, LOXL1, STXBP2, F2RL1, CBLN3, CDK8, MBTD1, GRINA, TRPC6, PCBD2, UNKL, RSKR, RGS5, NEURL4, NAT14, GPR4, ACAN, MID1, SSBP3, H2AJ, PAPPA2,
MAPK15, SOHLH1, GPR39, TRIM24, LPIN3, SFRP1, GUCY1A2, IMPG2, BTBD8, PLCD3, PHF21B, CCDC136, AKR1C1, GRIN2A, FPGS, SLCO1A2, FGFRL1, PSMF1, AIFM3, SLC2A8, ATP9A, RFC5, ARMC6, ETS2, SPN,
CD300LG, HPS6, TMEM217B, PTK2, CROT, ARHGAP35, WNK2, COL27A1, LTB4R2, SMR3B, SLITRK1, CLBA1, CPXM2, CPNE1, CIB2, ATXN7L1, NEK4, KCNT1, SEC16B, CAV2, PROM2, PSG7, BMF, MRE11, TSC22D1,
EHD3, TSLIG3B, SH3TC1, HLA-DRB1, EVC, LNP1, PGGT1B, CRACDL, MS4A3, FKBP8, CBX7, SNAI1, TAT, NME7, FNBP1L, GSTP1, HLA-DRB4, FASTKD5, MUC5B, ARHGAP28, AMER3, TNMD, GSC2, RNF125, SPP1,
TRMT10B, PRDX6, CEP83, BACE1, PSG1, SLC17A3, CXCL10, LRCH1, SLC6A5, GABRR1, MED12L, TET1, MAMDC2, SRPX2, AKR1C4, TMEM217, HLA-DRB3, TRDMT1, ADPRH, TDRD5, SS18, RPGRIP1, SEMA6D, GPRIN2, C1QTNF1,
FEZF2, HIC1, KNDC1, ATP6V1B1, PNLIPRP1, RPLP2, MAFF, ZNF385C, PSG4, NES, PATE1, MFSD2A, THSD7A, CEACAM5, SACK1E, ETV4, ZNF180, HPGD, STIM2, FGB, ABCC1, ROGDI, ASAP3, ADGRA1, RARB,
HMGCS1, CCDC80, BRSK2, ARHGEF25, SPSB1, DZIP1L, C1QTNF6, ERCC4, PHC3, MMD, FAM219B, NEDD1, ADAM30, OTOS, TMEM98, ZBTB1, NRP2, HMX2, PTPN12, INTS1, RTP1, POU4F2, WNK4, SARS2, MAPRE3,
UTF1, CLK4, CNTNAP1, SYNGAP1, NEK7, CCZ1, SERPINE2, GLT8D2, METTL14, CRYBA2, KCNC3, RFLNB, TNNT2, RPS23, ENG, SLC71A1, PDZD7, LLPH, ZNF852, CEACAM1, TOMM40, SV2B, CAPG, THY1, ZKSCAN7,
EPHB3, IFNB1, ZNF251, PFKFB1, CLPX, CABYR, CCBE1, ZMYND8, HOXB9, DCK, C1QL1, MAGI3, FADS2, AQP4, TRPM1, ZNF488, CWH43, CDH20, PVR, ANKUB1, RBM48, RALGPS1, PSG6, SLC9A5, VIT,
CACTIN, COMMD2, ELANE, AACS, CCDC34, ATOH8, SLFNL1, FABP4, OGFRL1, OGFOD1, SPTBN4, GUK1, RTN4RL1, NEK5, CABLES1, SAP30BP, MAST2, PSG3, TREML4, GYPA, C1QTNF7, SV2A, CYB561, JRK, MXRA8,
ZCCHC7, BRD10, SPZ1, GFRA2, PRDM6, CXCL14, IFT88, TMPRSS6, QTGAL, MYOCD, CNGA4, TAF1, FNDC5, APLF, FILIP1L, GLI2, FGF22, SLC30A8, HS1BP3, CC2D2A, CDYL, MALT1, ADGRG6, NHS, CHCHD5,
KCNIP3, LRRC1, HFE, PSG9, BTNL9, TFDP2, PURB, AUH, IDUA, SLC60A1, GFRA3, GYPB, PLA2G12A, ACVRL1, MYO7B, PIGR, ANKRD13D, NLGN2, IRAK4, COL11A2, MAFB, PACRGL, CFDP1, PODN, TTC12,
GYPE, ME1, ITGA11, CTIF, BRD1, OIT3, CD9, SLC12A7, DIXDC1, GPR26, HPD, CEP192, LPAR1, SCFD2, ELK1, SLC5A4, KIRREL1, BAIAP2L1, CDC42BPA, CNBD2, SLBP, FRA10AC1, RAB3GAP1, RXRG, OR1F2P,
PGGHG, MYL4, KLK15, CCZ1B, TSTD2, H6PD, PPP1R17, TGM2, LTN1, EFEMP1, GABBR1, STAT2, TAF1L, FAM124A, RAB3A, ALDH1A3, HLA-DRB5, OPTN, COL4A2, ELF5, SIX2, PKP1, MAN2C1, PKD1L2, HRH3,
PTPRB, HOXA11, POU3F3, KLK4, HAP1, KLHDC7A, ODF2L, PGAM5, SLC45A3, FGD2, HEATR5B, POLA1, GRIA4
